Organism: Mus musculus
Source: Gene Ontology annotations
Aspect: biological process
Evidence codes: IDA direct assay; IEA electronic annotation; IMP mutant phenotype

Genes annotated directly (14):
- Btrc (beta-transducin repeat containing protein): acts upstream of or within, IMP PMID:15340078
- Slc12a2 (solute carrier family 12, member 2): acts upstream of or within, IMP PMID:8864124
- Ddr1 (discoidin domain receptor family, member 1): acts upstream of or within, IMP PMID:11283268
- Ccl11 (C-C motif chemokine ligand 11): acts upstream of or within, IMP PMID:10804170
- Kdm5b (lysine demethylase 5B): acts upstream of or within, IMP PMID:24802759
- Epha2 (Eph receptor A2): involved in, IMP PMID:19321667
- Src (src proto-oncogene, non-receptor tyrosine kinase): acts upstream of or within, IMP PMID:16007215
- Pml (promyelocytic leukemia): acts upstream of or within, IMP PMID:19261859
- Etv4 (ets variant 4): acts upstream of or within, IDA PMID:12871699; IMP PMID:18977342
- Lrp5 (low density lipoprotein receptor-related protein 5): acts upstream of or within, IMP PMID:16973609 | involved in, IEA
- Lrp6 (low density lipoprotein receptor-related protein 6): acts upstream of or within, IMP PMID:19503830 | involved in, IEA
- Msx2 (msh homeobox 2): acts upstream of or within, IMP PMID:10742104
- Csf1 (colony stimulating factor 1 (macrophage)): acts upstream of or within, IMP PMID:10804170
- Tbx3 (T-box 3): acts upstream of or within, IMP PMID:16222716

Further genes annotated to more specific terms (13):
- Tfap2c (transcription factor AP-2, gamma)
- Ncoa3 (nuclear receptor coactivator 3)
- Esr1 (estrogen receptor 1 (alpha))
- Vdr (vitamin D (1,25-dihydroxyvitamin D3) receptor)
- Areg (amphiregulin)
- Tgfb1 (transforming growth factor, beta 1)
- Phb2 (prohibitin 2)
- Csmd1 (CUB and Sushi multiple domains 1)
- Wnt4 (WNT family member 4)
- Ar (androgen receptor)
- Med1 (mediator complex subunit 1)
- Pgr (progesterone receptor)
- Wnt5a (WNT family member 5A)

GO term: branching involved in mammary gland duct morphogenesis
The process in which the branching structure of the mammary gland duct is generated and organized. The mammary gland is a large compound sebaceous gland that in female mammals is modified to secrete milk.
Identifier: GO:0060444
Synonyms: mammary gland branching morphogenesis
Parent terms: is a branching morphogenesis of an epithelial tube; part of mammary gland duct morphogenesis
Child terms with annotated genes: lateral sprouting involved in mammary gland duct morphogenesis (2); mammary gland branching involved in thelarche (6); mammary gland branching involved in pregnancy (7); branch elongation involved in mammary gland duct branching (6)
